short-rib thoracic dysplasia 8 with or without polydactyly
Rattus norvegicus, Alliance of Genome Resources disease annotations

An asphyxiating thoracic dystrophy that has material basis in compound heterozygous mutation in the WDR60 gene on chromosome 7q36.

Identifier: DOID:0110094
Synonyms: short rib polydactyly syndrome 6; SHORT RIB-POLYDACTYLY SYNDROME, TYPE VI; SRPS6; SRTD8
Parent terms: is a asphyxiating thoracic dystrophy; is a autosomal recessive disease
Evidence codes: IEA electronic annotation

Associated genes (1):
- Dync2i1 (dynein 2 intermediate chain 1): implicated via orthology, IEA based on DYNC2I1 (Hsa), wdr-60 (Cel)
